spondyloepimetaphyseal dysplasia, Missouri type
Homo sapiens, Rat Genome Database disease ontology annotations

A spondyloepimetaphyseal dysplasia that has material basis in mutations in the MMP13 gene which results in a pear-shaped vertebrae, abnormal metaphyseal changes, and genu varum deformities.

Identifier: DOID:0080030
Synonyms: SEMD, Missouri type
Parent terms: is a autosomal dominant disease; is a spondyloepimetaphyseal dysplasia
Evidence codes: EXP inferred from experiment; IAGP association of genotype and phenotype

Genes annotated directly (1):
- MMP13 (matrix metallopeptidase 13): EXP from CTD; IAGP from ClinVar; IAGP from OMIM; 3 more
